DNA-(apurinic or apyrimidinic site) endonuclease activity
Drosophila melanogaster, Gene Ontology annotations

Catalysis of the cleavage of the C-O-P bond in the AP site created when DNA glycosylase removes a damaged base, involved in the DNA base excision repair pathway (BER).

Identifier: GO:0003906
Synonyms: abasic deoxyendoribonuclease activity; AP deoxyendoribonuclease activity; apurinic deoxyendoribonuclease activity; apurinic/apyrimidinic endodeoxyribonuclease activity; apyrimidinic deoxyendoribonuclease activity; deoxyribonuclease (apurinic or apyrimidinic) activity
Parent terms: is a DNA endonuclease activity
Child terms with annotated genes: class II DNA-(apurinic or apyrimidinic site) endonuclease activity (3); class I DNA-(apurinic or apyrimidinic site) endonuclease activity (4)
Aspect: molecular function
Evidence codes: IBA biological aspect of ancestor; IDA direct assay; IEA electronic annotation; ISS sequence or structural similarity

Genes annotated directly (3):
- CG6171 (uncharacterized protein): enables, IEA
- Nthl1 (Nth-like DNA glycosylase 1): enables, IEA; ISS; IBA
- Rrp1 (Recombination repair protein 1): enables, IDA PMID:16507570; IDA PMID:33842455; IBA; IEA

Further genes annotated to more specific terms (4):
- RpS3 (Ribosomal protein S3)
- RpLP0 (Ribosomal protein LP0)
- AlkB (AlkB)
- Ogg1 (8-oxoguanine DNA glycosylase)
